Gene set: hermaphrodite genitalia morphogenesis (GO:0048815)
Species: Caenorhabditis elegans
Database: WormEnrichr library GO Biological Process GeneRIF
Set type: genes linked to the term through PubMed papers that mention both

Genes (38):
- blmp-1 (B lymphocyte-induced maturation protein 1 homolog)
- cdc-48.1 (Transitional endoplasmic reticulum ATPase homolog 1)
- cul-2 (Cullin-2)
- cyn-4 (Peptidyl-prolyl cis-trans isomerase 4)
- daz-1 (DAZ protein 1)
- ddx-23 (putative ATP-dependent RNA helicase DDX23)
- dre-1 (F-box domain-containing protein;F-box protein dre-1)
- egl-13 (HMG box domain-containing protein;Transcription factor egl-13)
- egl-30 (Guanine nucleotide-binding protein subunit alpha)
- egl-43 (Zinc finger protein egl-43)
- fbf-1 (Fem-3 mRNA-binding factor 1)
- fos-1 (Transcription factor fos-1)
- ina-1 (Integrin alpha ina-1)
- let-23 (Receptor tyrosine-protein kinase let-23;receptor protein-tyrosine kinase)
- lin-12 (lin-12/Notch intracellular domain)
- lin-35 (Retinoblastoma-like protein homolog lin-35)
- lin-39 (Homeobox protein lin-39)
- mel-46 (ATP-dependent RNA helicase;Helicase C-terminal domain-containing protein)
- mep-1 (MOG interacting and ectopic P-granules protein 1)
- mig-15 (Serine/threonine-protein kinase mig-15)
- mig-38 (Abnormal cell migration protein 38)
- nck-1 (NCK (Non-Catalytic region of tyrosine Kinase) adaptor protein family)
- pat-2 (Integrin alpha pat-2)
- pro-1 (Pre-rRNA-processing protein pro-1)
- pro-2 (Nucleolar complex protein 2 homolog)
- pro-3 (Protein SDA1 homolog)
- puf-8 (PUM-HD domain-containing protein)
- rrf-3 (RNA-directed RNA polymerase)
- sea-1 (T-box transcription factor 18)
- snf-10 (Transporter)
- swm-1 (Serine protease inhibitor swm-1)
- tra-1 (Sex-determining transformer protein 1)
- unc-52 (Basement membrane proteoglycan;Basement membrane-specific heparan sulfate proteoglycan core protein;Ig-like domain-containing protein)
- vab-3 (Paired box protein 6 homolog)
- vbh-1 (RNA helicase)
- vps-32.1 (Charged multivesicular body protein 4b)
- wdr-5.1 (WD repeat-containing protein wdr-5.1)
- xol-1 (XO lethal protein 1)
